# Hmox1

Organism: Mus musculus
Source: miEAA, NPInter mature

microRNAs (12):
- mmu-miR-183-3p
- mmu-miR-191-3p
- mmu-miR-1960
- mmu-miR-218-1-3p
- mmu-miR-24-1-5p
- mmu-miR-291a-3p
- mmu-miR-291b-3p
- mmu-miR-302c-3p
- mmu-miR-503-3p
- mmu-miR-505-3p
- mmu-miR-654-3p
- mmu-miR-802-5p
